protein kinase B binding (GO:0043422)
Mus musculus, miEAA, GO Annotations indirect mature

microRNAs (54):
- mmu-miR-1187
- mmu-miR-1198-5p
- mmu-miR-1199-5p
- mmu-miR-124-3p
- mmu-miR-125a-5p
- mmu-miR-138-5p
- mmu-miR-144-3p
- mmu-miR-146a-3p
- mmu-miR-146a-5p
- mmu-miR-146b-5p
- mmu-miR-17-5p
- mmu-miR-190a-5p
- mmu-miR-195a-5p
- mmu-miR-199a-5p
- mmu-miR-1a-3p
- mmu-miR-200a-3p
- mmu-miR-204-5p
- mmu-miR-217-5p
- mmu-miR-22-3p
- mmu-miR-223-3p
- mmu-miR-24-3p
- mmu-miR-28a-5p
- mmu-miR-29b-3p
- mmu-miR-301b-3p
- mmu-miR-329-3p
- mmu-miR-335-3p
- mmu-miR-340-5p
- mmu-miR-34a-5p
- mmu-miR-362-3p
- mmu-miR-362-5p
- mmu-miR-421-5p
- mmu-miR-425-5p
- mmu-miR-465a-5p
- mmu-miR-465b-5p
- mmu-miR-465c-5p
- mmu-miR-466a-5p
- mmu-miR-466d-5p
- mmu-miR-466e-5p
- mmu-miR-466f-3p
- mmu-miR-466i-3p
- mmu-miR-466i-5p
- mmu-miR-466k
- mmu-miR-466l-5p
- mmu-miR-466p-5p
- mmu-miR-467f
- mmu-miR-505-3p
- mmu-miR-5098
- mmu-miR-511-3p
- mmu-miR-5135
- mmu-miR-582-5p
- mmu-miR-653-5p
- mmu-miR-669f-3p
- mmu-miR-7b-5p
- mmu-miR-9-5p
